Kinase: LIMK2 (LIM domain kinase 2)
Species: Homo sapiens
Database: KEA3, Cheng.KSIN library
Content: kinase-substrate interactions compiled by Cheng and colleagues

Substrates (7):
- CFL1 (cofilin 1)
- CRK (CRK proto-oncogene, adaptor protein)
- DDX19B (DEAD-box helicase 19B)
- DSTN (destrin, actin depolymerizing factor)
- HLCS (holocarboxylase synthetase)
- PRKCD (protein kinase C delta)
- PTK2B (protein tyrosine kinase 2 beta)
